peptide metabolic process (GO:0006518)
Mus musculus, miEAA, GO Annotations indirect mature

microRNAs (44):
- mmu-miR-376c-3p
- mmu-miR-96-5p
- mmu-miR-340-5p
- mmu-miR-466e-3p
- mmu-miR-5123
- mmu-miR-3094-5p
- mmu-miR-466d-3p
- mmu-miR-297b-3p
- mmu-miR-466b-3p
- mmu-miR-1927
- mmu-miR-3087-3p
- mmu-miR-365-3p
- mmu-miR-3098-3p
- mmu-miR-148a-3p
- mmu-miR-124-3p
- mmu-miR-17-5p
- mmu-miR-7b-5p
- mmu-miR-466p-3p
- mmu-miR-7a-5p
- mmu-miR-324-3p
- mmu-miR-155-5p
- mmu-miR-3060-3p
- mmu-miR-148b-3p
- mmu-miR-5125
- mmu-miR-152-3p
- mmu-miR-3471
- mmu-miR-320-3p
- mmu-miR-466f-3p
- mmu-miR-544-5p
- mmu-miR-466a-3p
- mmu-miR-574-5p
- mmu-miR-5098
- mmu-miR-743b-3p
- mmu-miR-466c-3p
- mmu-miR-743a-3p
- mmu-miR-3110-5p
- mmu-miR-410-3p
- mmu-miR-344d-3p
- mmu-miR-1199-5p
- mmu-miR-683
- mmu-miR-1960
- mmu-miR-3966
- mmu-miR-344e-3p
- mmu-miR-467g
